Relations of Homo sapiens PIPOX in curated interaction databases, through Pathway Commons

PIPOX interacts with ACADVL (HPRD) [PMID 16212417]; ACTB (HPRD) [PMID 16212417]; ACTG1 (HPRD) [PMID 16212417]; ACTG2 (HPRD) [PMID 16212417]; ACTN4 (HPRD) [PMID 16212417]; ALB (HPRD) [PMID 16212417]; ANP32B (HPRD) [PMID 16212417]; C1QBP (HPRD) [PMID 16212417]; CARD8 (BioGRID) [PMID 33961781]; CDH1 (HPRD) [PMID 16212417]; CSN2 (BioGRID) [PMID 33961781]; CTNNA1 (HPRD) [PMID 16212417]; CTNNB1 (HPRD) [PMID 16212417]; CUL4A (BioGRID) [PMID 32235678]; ELP4 (IntAct/BioGRID) [PMID 26186194, 28514442, 33961781]; ELP5 (IntAct/BioGRID) [PMID 26186194, 28514442, 33961781]; ELP6 (IntAct/BioGRID) [PMID 26186194, 28514442, 33961781]; FKBP5 (IntAct/BioGRID) [PMID 26186194, 28514442, 33961781]; HNF4A (BIND) [PMID 14988562]; HSP90AA1 (HPRD) [PMID 16212417]; HSPA1A (HPRD) [PMID 16212417]; HSPA1B (HPRD) [PMID 16212417]; HSPA5 (HPRD) [PMID 16212417]; HSPA9 (HPRD) [PMID 16212417]; HSPD1 (HPRD) [PMID 16212417].
PIPOX interacts with KRT1 (HPRD) [PMID 16212417]; KRT18 (HPRD) [PMID 16212417]; KRT8 (HPRD) [PMID 16212417]; KRT9 (HPRD) [PMID 16212417]; LALBA (BioGRID) [PMID 33961781]; LMNA (HPRD) [PMID 16212417]; NAPG (IntAct/BioGRID) [PMID 26186194, 28514442, 33961781]; NIPSNAP2 (HPRD) [PMID 16212417]; ODF2L (IntAct/HPRD) [PMID 16169070]; PEX5 (BioGRID) [PMID 20178365]; POLR2E (HPRD) [PMID 16212417]; POT1 (IntAct/BioGRID) [PMID 21044950]; SET (HPRD) [PMID 16212417]; TFG (HPRD) [PMID 16212417]; TGM2 (HPRD) [PMID 16212417]; TP53 (BioGRID) [PMID 32807901]; TRIM67 (BioGRID) [PMID 36215168]; XRCC5 (HPRD) [PMID 16212417]; ZNF217 (IntAct/BioGRID) [PMID 26186194, 28514442, 33961781]; ZRANB1 (BioGRID) [PMID 35944360].